Organism: Homo sapiens
Source: Harmonizome dataset DisGeNET Gene-Phenotype Associations
Set type: phenotype
Association: gene-phenotype associations curated from genetic association studies
Measurement: genetic association by data aggregation from genome-wide association and other genetic association studies

Genes (87):
PCNT, GP1BB, MEGF10, DYNC1I2, SYT2, MSX1, HUWE1, DLG1, SLC3A1, MAGEL2, JMJD1C, CDH1, ZDHHC9, MYH3, MYO9A, MKRN3, SNRPN, PPM1B, IRF6, CAMKMT, ATP6V0A2, SRCAP, LRP12, MED12, UFD1,
DGCR6, DGCR2, SPG7, ZMPSTE24, DGCR8, MGME1, PHF8, NECTIN1, EHMT1, HERC2, KANSL1, MYPN, SEC24C, TBX1, UBB, SRPX2, ESS2, PLEC, SIN3A, TPM3, TP63, SLC25A1, SLC18A3, MATR3, GRHL3,
ARHGAP29, BMP4, SLC18A2, NONO, RREB1, SNAP25, DLX4, NPAP1, AMER1, TFAP2A, ARVCF, SELENON, VAMP1, NALCN, IQSEC2, PYROXD1, MYOT, TPM2, NDN, COMT, PQBP1, MGP, CRLF1, LMNA, SMS,
HIRA, PREPL, LIFR, GRIN2A, BAG3, SLC5A7, SNRPB, UPF3B, IRF2BPL, CHAT, COL13A1, AGRN

Gene list: Nasal Voice
Link: https://www.disgenet.org/browser/0/1/0/C0566620
